heterochromatin assembly beyond boundary element IRL
Schizosaccharomyces pombe, PomBase single-locus phenotype annotations

A cellular process phenotype observed in the vegetative growth phase of the life cycle in which heterochromatin is assembled over a larger region near the silent mating-type cassette than normal, such that it extends beyond the IRL boundary element.

Identifier: FYPO:0006985
Synonyms: heterochromatin assembly beyond boundary element IRL during vegetative growth; heterochromatin formation beyond boundary element IRL
Parent terms: is a increased spatial extent of heterochromatin assembly

Genes whose perturbation gives this phenotype (3):
- epe1 (Jmjc domain-containing protein Epe1): epe1delta (deletion, cell growth assay) PMID:26518661
- leo1 (RNA polymerase II-associated Paf1 complex protein Leo1): leo1delta (deletion, cell growth assay) PMID:26518661
- paf1 (RNA polymerase II-associated Paf1 complex protein): paf1delta (deletion, cell growth assay) PMID:26518661
